JHH1
Homo sapiens, Harmonizome dataset CCLE Cell Line Gene Mutation Profiles

cell line derived from liver (Cancer Cell Line Encyclopedia)

Set type: cell line
Association: gene-cell line associations by mutation of gene in cell line
Measurement: gene mutation by hybrid capture sequencing

Genes (95):
- EPHA6 (EPH receptor A6)
- CCNE1 (cyclin E1)
- INHBA (inhibin subunit beta A)
- FANCD2 (FA complementation group D2)
- LRRK2 (leucine rich repeat kinase 2)
- MAPKAPK3 (MAPK activated protein kinase 3)
- TLK1 (tousled like kinase 1)
- MAP3K1 (mitogen-activated protein kinase kinase kinase 1)
- GRIA3 (glutamate ionotropic receptor AMPA type subunit 3)
- NOTCH1 (notch receptor 1)
- PDK2 (pyruvate dehydrogenase kinase 2)
- ASPH (aspartate beta-hydroxylase)
- ADGRG4 (adhesion G protein-coupled receptor G4)
- ILK (integrin linked kinase)
- HNF1A (HNF1 homeobox A)
- TMEM123 (transmembrane protein 123)
- MYLK (myosin light chain kinase)
- NCAM1 (neural cell adhesion molecule 1)
- AURKC (aurora kinase C)
- TAF1 (TATA-box binding protein associated factor 1)
- GUCY2C (guanylate cyclase 2C)
- EIF2AK4 (eukaryotic translation initiation factor 2 alpha kinase 4)
- RECQL4 (RecQ like helicase 4)
- PRKDC (protein kinase, DNA-activated, catalytic subunit)
- RELA (RELA proto-oncogene, NF-kB subunit)
- NPR1 (natriuretic peptide receptor 1)
- FLT4 (fms related receptor tyrosine kinase 4)
- PAX3 (paired box 3)
- MAML3 (mastermind like transcriptional coactivator 3)
- NUP214 (nucleoporin 214)
- AAK1 (AP2 associated kinase 1)
- PRAME (PRAME nuclear receptor transcriptional regulator)
- CLTCL1 (clathrin heavy chain like 1)
- TET2 (tet methylcytosine dioxygenase 2)
- APC (APC regulator of Wnt signaling pathway)
- STK31 (serine/threonine kinase 31)
- MYH10 (myosin heavy chain 10)
- TAOK3 (TAO kinase 3)
- CACNB2 (calcium voltage-gated channel auxiliary subunit beta 2)
- UNC79 (unc-79 subunit of NALCN channel complex)
- PRKCA (protein kinase C alpha)
- ITPR2 (inositol 1,4,5-trisphosphate receptor type 2)
- ULK3 (unc-51 like kinase 3)
- BRIP1 (BRCA1 interacting DNA helicase 1)
- ALPK1 (alpha kinase 1)
- GNAS (GNAS complex locus)
- PKHD1 (PKHD1 ciliary IPT domain containing fibrocystin/polyductin)
- MKRN3 (makorin ring finger protein 3)
- CDK11B (cyclin dependent kinase 11B)
- FN1 (fibronectin 1)
- TNFRSF13B (TNF receptor superfamily member 13B)
- STAT5A (signal transducer and activator of transcription 5A)
- MAP3K14 (mitogen-activated protein kinase kinase kinase 14)
- TGFBR1 (transforming growth factor beta receptor 1)
- PDE4DIP (phosphodiesterase 4D interacting protein)
- AKAP12 (A-kinase anchoring protein 12)
- MITF (melanocyte inducing transcription factor)
- LRP1 (LDL receptor related protein 1)
- CEP43 (centrosomal protein 43)
- MAPK12 (mitogen-activated protein kinase 12)
- ADAM28 (ADAM metallopeptidase domain 28)
- VEGFC (vascular endothelial growth factor C)
- EPHA8 (EPH receptor A8)
- MAP3K4 (mitogen-activated protein kinase kinase kinase 4)
- CHRNA5 (cholinergic receptor nicotinic alpha 5 subunit)
- ACVR1C (activin A receptor type 1C)
- SSU72 (SSU72 homolog, RNA polymerase II CTD phosphatase)
- FGFR3 (fibroblast growth factor receptor 3)
- ETV1 (ETS variant transcription factor 1)
- PRKD3 (protein kinase D3)
- CASP4 (caspase 4)
- WRN (WRN RecQ like helicase)
- SMG1 (SMG1 nonsense mediated mRNA decay associated PI3K related kinase)
- PDK1 (pyruvate dehydrogenase kinase 1)
- RPS6KL1 (ribosomal protein S6 kinase like 1)
- KDM5A (lysine demethylase 5A)
- KLK7 (kallikrein related peptidase 7)
- NR1H2 (nuclear receptor subfamily 1 group H member 2)
- MN1 (MN1 proto-oncogene, transcriptional regulator)
- TTN (titin)
- NEK4 (NIMA related kinase 4)
- FBN2 (fibrillin 2)
- CREBBP (CREB binding lysine acetyltransferase)
- ROS1 (ROS proto-oncogene 1, receptor tyrosine kinase)
- NPM1 (nucleophosmin 1)
- PLEKHA5 (pleckstrin homology domain containing A5)
- RHPN2 (rhophilin Rho GTPase binding protein 2)
- UNC13C (unc-13 homolog C)
- CASP1 (caspase 1)
- PIK3C2G (phosphatidylinositol-4-phosphate 3-kinase catalytic subunit type 2 gamma)
- GAS7 (growth arrest specific 7)
- PRG4 (proteoglycan 4)
- KAT6B (lysine acetyltransferase 6B)
- NEK3 (NIMA related kinase 3)
- MECOM (MDS1 and EVI1 complex locus)
